# Malignant histiocytosis

Organism: Homo sapiens
Source: DisGeNET, all sources
Class: Neoplastic Process

Score below 0.1, mostly text-mined (19):
TNFRSF8, NCAM1, ALK, BRAF, CD14, HLA-A, IL4, IL6, KRAS, MYCN, NPM1, PDGFB, ABCB1, PLAT, SPN, CLEC10A, TBC1D9, ISCU, WG

UMLS: C0019623
